Compound: GSK1229959A
Species: Homo sapiens
Database: Probes & Drugs

Targets (36):
- AAK1 (AP2 associated kinase 1): inhibitor; biochemical pActivity 7.1
- AKT1 (AKT serine/threonine kinase 1): biochemical pActivity 7.4
- BMP2K (BMP2 inducible kinase): inhibitor; biochemical pActivity 7.01
- CAMKK2 (calcium/calmodulin dependent protein kinase kinase 2): inhibitor; biochemical pActivity 5.76
- CDC42BPA (CDC42 binding protein kinase alpha): inhibitor; biochemical pActivity 7.81
- CDC42BPB (CDC42 binding protein kinase beta): inhibitor; biochemical pActivity 8.05
- CDC42BPG (CDC42 binding protein kinase gamma): inhibitor; biochemical pActivity 8.06
- CDK16 (cyclin dependent kinase 16): inhibitor; biochemical pActivity 5.64
- CDK7 (cyclin dependent kinase 7): inhibitor; biochemical pActivity 6.46
- CDK9 (cyclin dependent kinase 9): inhibitor; biochemical pActivity 6.1
- CDKL5 (cyclin dependent kinase like 5): inhibitor; biochemical pActivity 7.48
- CIT (citron rho-interacting serine/threonine kinase): inhibitor; biochemical pActivity 6.95
- CLK4 (CDC like kinase 4): inhibitor; biochemical pActivity 5.91
- CSNK1A1 (casein kinase 1 alpha 1): inhibitor; biochemical pActivity 5.75
- DYRK1A (dual specificity tyrosine phosphorylation regulated kinase 1A): inhibitor; biochemical pActivity 5.92
- ERCC2 (ERCC excision repair 2, TFIIH core complex helicase subunit): inhibitor; biochemical pActivity 6.19
- GAK (cyclin G associated kinase): inhibitor; biochemical pActivity 7.12
- GSK3B (glycogen synthase kinase 3 beta): inhibitor; biochemical pActivity 5.93
- JAK2 (Janus kinase 2): inhibitor; biochemical pActivity 5.91
- MYLK3 (myosin light chain kinase 3): inhibitor; biochemical pActivity 6.42
- PIK3CD (phosphatidylinositol-4,5-bisphosphate 3-kinase catalytic subunit delta): inhibitor; biochemical pActivity 7.88
- PIP4K2C (phosphatidylinositol-5-phosphate 4-kinase type 2 gamma): inhibitor; biochemical pActivity 5.65
- PKN1 (protein kinase N1): inhibitor; biochemical pActivity 6.81
- PKN2 (protein kinase N2): inhibitor; biochemical pActivity 7.05
- PRKACA (protein kinase cAMP-activated catalytic subunit alpha): inhibitor; biochemical pActivity 7.56
- PRKACB (protein kinase cAMP-activated catalytic subunit beta): inhibitor; biochemical pActivity 7.25
- PRKAG1 (protein kinase AMP-activated non-catalytic subunit gamma 1): inhibitor; biochemical pActivity 6.0
- PRKCD (protein kinase C delta): inhibitor; biochemical pActivity 6.42
- PRKCQ (protein kinase C theta): inhibitor; biochemical pActivity 5.99
- PRKG1 (protein kinase cGMP-dependent 1): inhibitor; biochemical pActivity 8.01
- PRKX (protein kinase cAMP-dependent X-linked catalytic subunit): inhibitor; biochemical pActivity 7.66
- PTK2B (protein tyrosine kinase 2 beta): inhibitor; biochemical pActivity 6.08
- ROCK1 (Rho associated coiled-coil containing protein kinase 1): inhibitor; biochemical pActivity 8.12
- ROCK2 (Rho associated coiled-coil containing protein kinase 2): inhibitor; biochemical pActivity 8.21
- RPS6KA5 (ribosomal protein S6 kinase A5): inhibitor; biochemical pActivity 5.91
- RPS6KB1 (ribosomal protein S6 kinase B1): inhibitor; biochemical pActivity 6.17
